Set: Mouse Motor Cortex-subclass-Layer 6 Car3+ Glutamatergic Neuron, Intratelencephalon-Projecting
Species: Mus musculus
Database: Enrichr library Azimuth 2023
Set type: marker genes of a cell type
Resource: https://azimuth.hubmapconsortium.org/

Genes (9):
- 6530403H02Rik (RIKEN cDNA 6530403H02 gene)
- Ca12 (carbonic anhydrase 12)
- Col11a1 (collagen, type XI, alpha 1)
- Gm32647 (predicted gene, 32647)
- Lxn (latexin)
- Nr4a2 (nuclear receptor subfamily 4, group A, member 2)
- Oprk1 (opioid receptor, kappa 1)
- Smoc2 (SPARC related modular calcium binding 2)
- Sstr2 (somatostatin receptor 2)
